microRNA set: regulation of cytoskeleton organization (GO:0051493)
Species: Rattus norvegicus
Database: miEAA, GO Annotations indirect mature

microRNAs (1):
rno-miR-290
